Organism: Gallus gallus
Source: Gene Ontology annotations
Aspect: molecular function
Evidence codes: IBA biological aspect of ancestor; IEA electronic annotation; ISS sequence or structural similarity

Genes annotated directly (2):
- RAD51 (RAD51 recombinase): enables, IEA; ISS; IBA
- DMC1 (DNA meiotic recombinase 1): enables, IEA; IBA

GO term: DNA strand exchange activity
Catalysis of the identification and base-pairing of homologous sequences between single-stranded DNA and double-stranded DNA.
Identifier: GO:0000150
Synonyms: recombinase activity
Parent terms: is a catalytic activity, acting on DNA
